Organism: Drosophila melanogaster
Source: FlyBase phenotype annotations (phenotypic class, or the anatomical structure affected)

Genes whose perturbation gives this phenotype (2):
- mib2 (mind bomb 2): mib2<S0768> PMID:28282454; mib2<S2616> PMID:28282454
- alpha-Spec (alpha Spectrin): α-Spec<rg41> (embryonic stage) PMID:9473327; α-Spec<rg35> (embryonic stage) PMID:9473327

Further genes annotated to more specific terms (3):
- Gp93 (Glycoprotein 93)
- kst (karst)
- pHCl-2 (pH-sensitive chloride channel 2)

Phenotype: embryonic/larval middle midgut
Central part of the embryonic/larval midgut. This region is acidic (Filshie et al., 1971; Shanbhag and Tripathi, 2009). The epithelium of the anterior part consists of alternating copper cells and interstitial cells (Poulson and Bowen, 1952; Filshie et al., 1971; Shanbhag and Tripathi, 2009). Immediately posterior to this is a region of large flat cells (Poulson and Waterhouse, 1960). Posterior to this, the most posterior part of the middle midgut consists of iron accumulating cells (Poulson and Bowen, 1952).
Identifier: FBbt:00001884
Synonyms: larval middle midgut; mid embryonic/larval midgut
Parent terms: is a middle midgut; part of embryonic/larval midgut
Child terms with annotated genes: embryonic/larval copper cell (2); embryonic/larval midgut interstitial cell (1)
